Gene set: TG(14:0/22:2(13Z,16Z)/20:2n6)
Species: Homo sapiens
Database: Harmonizome dataset HMDB Metabolites of Enzymes
Link: http://www.hmdb.ca/metabolites/HMDB42678
Set type: metabolite
Association: protein-metabolite associations by manual literature curation
Measurement: association by literature curation

Genes (34):
APOA1 APOA4 APOA5 APOB APOC3 APOE CD36 CEL CES1 CETP CPT1A CPT1B CPT2 DGAT1 DGAT2 LIPA LIPC LIPE LIPF LIPG LPL MGLL MOGAT1 MOGAT2 MOGAT3
MTTP P4HB PLB1 PNLIP PNLIPRP1 PNLIPRP2 PNPLA3 PNPLA4 SLC27A1
